SEMA6B (Homo sapiens): relations recorded in curated interaction databases

SEMA6B interacts with ASIC4 (BioGRID) [PMID 33961781]; BTNL2 (BioGRID) [PMID 33961781]; C1QB (BioGRID) [PMID 33961781]; CBLN4 (BioGRID) [PMID 33961781]; CLEC2B (BioGRID) [PMID 33961781]; CLEC4C (BioGRID) [PMID 33961781]; CRISP2 (BioGRID) [PMID 33961781]; CST9L (BioGRID) [PMID 33961781]; DNAJB11 (BioGRID) [PMID 33961781]; DNAJB9 (BioGRID) [PMID 33961781]; DNASE1L1 (BioGRID) [PMID 33961781]; FBXO2 (BioGRID) [PMID 33961781]; FMOD (BioGRID) [PMID 33961781]; GAA (BioGRID) [PMID 33961781]; GXYLT1 (BioGRID) [PMID 33961781]; HLA-DPA1 (BioGRID) [PMID 33961781]; HLA-DQA1 (BioGRID) [PMID 33961781]; HLA-DRA (BioGRID) [PMID 33961781]; HLA-E (BioGRID) [PMID 33961781]; HLA-G (BioGRID) [PMID 33961781]; IL5RA (BioGRID) [PMID 33961781]; ISLR (BioGRID) [PMID 33961781]; KLK15 (BioGRID) [PMID 33961781]; KLK3 (BioGRID) [PMID 33961781]; KLRD1 (BioGRID) [PMID 33961781].
SEMA6B interacts with LCN6 (BioGRID) [PMID 33961781]; LY86 (BioGRID) [PMID 33961781]; LYPD4 (BioGRID) [PMID 33961781]; MFAP4 (BioGRID) [PMID 33961781]; NRG1 (BioGRID) [PMID 33961781]; PCDHB3 (BioGRID) [PMID 33961781]; PDGFRA (BioGRID) [PMID 33961781]; PRG2 (BioGRID) [PMID 33961781]; PTCH1 (BioGRID) [PMID 33961781]; RIGI (BioGRID) [PMID 32513696]; SDF2L1 (BioGRID) [PMID 33961781]; SFTPC (BioGRID) [PMID 33961781]; SLURP1 (BioGRID) [PMID 33961781]; TMEM106A (BioGRID) [PMID 33961781]; TMEM87A (BioGRID) [PMID 33961781]; TOP3B (BioGRID) [PMID 35748872].